UUGCUUC
Mus musculus, miEAA, miRBase Seed family mature

microRNAs (2):
mmu-miR-686 mmu-miR-7231-3p
